# RISC complex

Organism: Homo sapiens
Source: miEAA, miRPathDB GO Cellular component mature

microRNAs (38):
hsa-miR-103a-3p, hsa-miR-107, hsa-miR-130b-3p, hsa-miR-145-5p, hsa-miR-148a-3p, hsa-miR-148b-3p, hsa-miR-152-3p, hsa-miR-16-5p, hsa-miR-184, hsa-miR-187-5p, hsa-miR-195-5p, hsa-miR-19a-3p, hsa-miR-19b-3p, hsa-miR-325, hsa-miR-330-3p, hsa-miR-34c-3p, hsa-miR-3616-3p, hsa-miR-382-3p, hsa-miR-424-5p, hsa-miR-4795-3p, hsa-miR-484, hsa-miR-497-5p, hsa-miR-505-5p, hsa-miR-5089-5p, hsa-miR-548v,
hsa-miR-582-5p, hsa-miR-619-5p, hsa-miR-628-3p, hsa-miR-6506-5p, hsa-miR-652-3p, hsa-miR-6828-3p, hsa-miR-6834-3p, hsa-miR-6838-5p, hsa-miR-6856-3p, hsa-miR-6878-5p, hsa-miR-7-2-3p, hsa-miR-92a-3p, hsa-miR-99a-5p
